Organism: Homo sapiens
Source: ChEA3 tissue library, prostate
Content: genes co-expressed with the factor in samples of this tissue

Co-expressed genes (300):
FEN1, TCF19, KIFC1, TEDC2, MYBL2, TK1, TACC3, FANCG, MCM2, CDC45, MCM7, MCM5, CHAF1A, AURKB, SSRP1, PKMYT1, FOXM1, PLK1, DYNC2I2, ASF1B, CDCA5, POLD1, NCAPD2, NCAPG2, KIF18B,
ESPL1, ALYREF, MCM6, UHRF1, WRAP53, HASPIN, LMNB2, FANCI, TYMS, RMI2, WDR5, ZNF367, PRC1, SENP3, PTBP1, UBE2S, RANGAP1, SNRPB, SPAG5, INCENP, CDC6, TROAP, RFC4, LMNB1, MCM4,
C9orf40, KIF20A, MGME1, CENPM, RACGAP1, PSMC3IP, TPX2, GTSE1, MCM10, MTHFD1, TUBG1, PCNA, TIMELESS, MELK, CENPO, CDCA3, SAC3D1, PLK4, NCAPG, RNASEH2A, POLE3, RPUSD1, UBE2C, KIF24, RFC2,
PIMREG, CCNB2, ENTR1, HJURP, UBR7, KIF4A, NUSAP1, E2F8, CDK2, ZMYND19, SACK1D, CCNF, CCNE1, OIP5, RP11-564D11.3, KPNA2, KIF2C, TRAF2, RRM2, BRME1, PRIM1, BIRC5, AURKA, CEP55, TICRR,
BCL2L12, CDC20, MRPL4, CCNA2, DTL, SLBP, MCMBP, CDCA2, CDC25A, SAMD1, CDT1, TMEM250, DNAAF5, EIF5A, FANCA, DDX39A, QSOX2, MCM3, CCNB1, THAP11, PFAS, REEP4, DNMT1, PDXP, LRR1,
SIGMAR1, SAPCD2, XRCC6, TRIP13, CFAP119, RPA1, KIF11, CENPA, SGTA, TUBB, MRM1, THOP1, RNF26, PPM1G, SHCBP1, SEPHS1, NDOR1, VARS1, TMUB1, MTFP1, MTA2, PGAM5, TUBB4B, ABHD8, CDC25C,
MEPCE, EXO1, BUB1B, U2AF2, TRIM28, PTGES2, CDCA4, ERAL1, IRAK1, STOML2, TIMM44, APEX2, ADISSP, E2F7, CENPH, RRM1, SUV39H1, TOMM40, TAF6, HNRNPF, NELFB, CLUH, RFWD3, PSMD3, CDCA8,
C21orf58, DHFR, NT5C3B, HNRNPL, CHTF18, HMBS, RCC1L, MAD2L1, SMC2, REXO4, HROB, IMPDH1, DSCC1, KHSRP, POP7, SPDL1, EIF3B, EIF4H, NUP62, KNSTRN, SAE1, DTYMK, CCT5, ACTR5, XRCC3,
YDJC, FN3KRP, HSPBP1, GPR19, CKLF-CMTM1, AC243687.1, HIRIP3, NCLN, BYSL, ACTL6A, CYC1, RP11-424C20.2, PTTG1, NUP188, GINS1, DIAPH3, SLC4A2, DDX28, ARHGAP11A, ELAC2, ENO1, UBE2T, DUT, PELP1, CNTROB,
PRMT5, HDGF, MARS1, UNG, LRRC45, RFC5, PSMD2, BTBD6, DOLPP1, H2AX, GOT1, MRPL12, CENPU, ELK1, MRPL11, PDF, C4orf46, CDCA7L, EBP, MRPS12, DCAF15, MTFR2, MYBBP1A, UBL4A, RP11-80H5.5,
DDIAS, AP2M1, RANBP1, CPSF4, HNRNPM, GPRIN1, PPP1R14B, NSD2, SHMT1, KIF22, UCK1, MRM2, CDC25B, SSNA1, PARP2, CLPP, POLD2, JPT1, KPNB1, WDR62, PGAM1, ADRM1, PBK, DEPDC1B, WDR76,
FASTKD4, ZDHHC12, MPDU1, RAD51, ANP32B, WDR18, DDX54, CSTF2, PRPS1, CMTM1, COASY, CHEK1, TTK, ZNF887P, RTN4R, HAUS7, CCT6A, PRPF19, CCNE2, TOR2A, ELAVL1, NETO2, BRCA1, PRR7, FANCE

Transcription factor: E2F1 (E2F transcription factor 1)
